# BRCA2-MAGE-D1 complex

Organism: Mus musculus
Source: Gene Ontology annotations
Aspect: cellular component
Evidence codes: IEA electronic annotation; ISO sequence orthology

A heterodimeric protein complex formed of BRCA2 and MAGE-D1; may mediate the synergistic activities of the two proteins in regulating cell growth.

Genes annotated directly (1):
- Brca2 (breast cancer 2, early onset): part of, IEA; ISO

Identifier: GO:0033593
Parent terms: is a intracellular protein-containing complex
